# CHD2 (chromodomain helicase DNA binding protein 2) (part 2 of 5)

Organism: Homo sapiens
Source: GTRD 20.06
Method: at least one ChIP-seq meta-cluster of the factor in the promoter, -1000 to +100 bp from the transcription start site

Bound genes, continued:
CTIF CTNNA1 CTNNA1-AS1 CTNNA2 CTNNA3 CTNNAL1 CTNNB1 CTNNBIP1 CTNNBL1 CTNND1 CTNND2 CTNS CTPS1 CTR9 CTSA CTSB CTSC CTSD CTSV CTSZ CTTN CTTNBP2NL CTU1 CTU2 CTXN1
CUEDC1 CUEDC2 CUL1 CUL2 CUL3 CUL4A CUL4B CUL5 CUL7 CUL9 CUTA CUTC CUX1 CWC15 CWC22 CWC25 CWC27 CWF19L1 CWF19L2 CXADR CXCL2 CXCR3 CXCR4 CXorf38 CXorf58
CXXC1 CXXC4 CXXC5 CYB561 CYB561A3 CYB561D1 CYB561D2 CYB5A CYB5B CYB5D1 CYB5D2 CYB5R1 CYB5R2 CYB5R3 CYB5R4 CYB5R5 CYBA CYBC1 CYBRD1 CYC1 CYCS CYFIP1 CYGB CYLD CYLD-AS1
CYP11A1 CYP1A1 CYP1B1 CYP1B1-AS1 CYP20A1 CYP24A1 CYP26B1 CYP2C23P CYP2R1 CYP2S1 CYP2U1 CYP39A1 CYP46A1 CYP4F12 CYP4F3 CYP4V2 CYP51A1 CYP51A1-AS1 CYREN CYRIB CYS1 CYSLTR1 CYSRT1 CYSTM1 CYTH1
CYTH2 CYTH4 CYTIP CZIB CZIB-DT D2HGDH DAAM1 DAB1 DAB2 DAB2IP DACH1 DACH2 DACT3 DACT3-AS1 DAG1 DAGLA DAGLB DALRD3 DANCR DAND5 DAP DAP-DT DAP3 DAPK1 DAPK2
DAPK3 DARS1 DARS2 DAXX DAZAP1 DAZAP2 DBF4 DBF4B DBH DBI DBIL5P DBN1 DBNDD1 DBNDD2 DBNL DBP DBR1 DBT DBX1 DCAF1 DCAF11 DCAF12 DCAF13 DCAF15 DCAF16
DCAF17 DCAF4 DCAF4L2 DCAF5 DCAF6 DCAF7 DCAF8 DCAF8-DT DCAKD DCBLD2 DCC DCDC1 DCK DCLRE1A DCLRE1B DCLRE1C DCP1A DCP2 DCPH1 DCST2 DCTD DCTN1 DCTN2 DCTN3 DCTN4
DCTN5 DCTN6 DCTN6-DT DCTPP1 DCUN1D1 DCUN1D2 DCUN1D3 DCUN1D4 DCUN1D5 DCXR DCXR-DT DDA1 DDAH1 DDB1 DDB2 DDC DDC-AS1 DDHD1 DDHD1-DT DDHD2 DDI2 DDIAS DDIT3 DDIT4 DDIT4-AS1
DDOST DDR1 DDR2 DDX1 DDX10 DDX11 DDX11-AS1 DDX17 DDX18 DDX19A DDX19A-DT DDX19B DDX20 DDX23 DDX24 DDX25 DDX27 DDX31 DDX39A DDX39B DDX39B-AS1 DDX3X DDX3Y DDX41 DDX42
DDX46 DDX47 DDX49 DDX5 DDX50 DDX51 DDX52 DDX54 DDX55 DDX56 DDX59 DDX59-AS1 DDX6 DDX60L DECR1 DECR2 DEDD DEDD2 DEF6 DEF8 DEFB132 DEGS1 DEK DELE1 DEMA1
DENND10 DENND11 DENND1A DENND1B DENND1C DENND2B DENND2C DENND2D DENND3 DENND3-AS1 DENND4A DENND4B DENND4C DENND5A DENND5B DENND5B-AS1 DENND6A DENND6A-DT DENR DEPDC1 DEPDC1B DEPDC4 DEPDC5 DEPDC7 DEPTOR
DERA DERL1 DERL2 DERL3 DESI1 DESI2 DET1 DEUP1 DEXI DFFA DFFB DGAT1 DGCR2 DGCR6L DGCR8 DGKA DGKD DGKE DGKG DGKH DGKQ DGKZ DGLUCY DGUOK DGUOK-AS1
DHCR24 DHCR7 DHCR7-DT DHDDS DHFR2 DHH-AS1 DHODH DHPS DHRS1 DHRS11 DHRS12 DHRS13 DHRS3 DHRS4-AS1 DHRS4L2 DHRS7 DHRS7B DHRS9 DHTKD1 DHX15 DHX16 DHX29 DHX30 DHX32 DHX33
DHX34 DHX35 DHX36 DHX37 DHX38 DHX40 DHX57 DHX58 DHX8 DHX9 DIABLO DIAPH1 DIAPH1-AS1 DIAPH3 DICER1 DICER1-AS1 DIDO1 DIMT1 DIO2 DIP2A DIP2B DIPK1A DIPK2A DIRC3 DIS3
DIS3L DIS3L-AS1 DIS3L2 DISC1 DISP2 DISP3 DIXDC1 DKC1 DKFZP434A062 DKK1 DKK2 DKK3 DKKL1 DLAT DLC1 DLD DLEU2 DLG1 DLG1-AS1 DLG2 DLG3 DLG4 DLG5 DLGAP1-AS6 DLGAP4
DLGAP4-AS1 DLGAP5 DLK1 DLK2 DLL1 DLL3 DLST DLX1 DLX2 DLX2-DT DLX6 DMAC2 DMAC2L DMAP1 DMD DMP1-AS1 DMPK DMRT2 DMRTA1 DMTF1 DMTF1-AS1 DMTN DMWD DMXL1 DNA2
DNAAF1 DNAAF10 DNAAF11 DNAAF19 DNAAF3 DNAAF4 DNAAF4-CCPG1 DNAAF5 DNAAF6 DNAAF8 DNAH1 DNAH10 DNAH11 DNAH14 DNAH17 DNAH2 DNAH3 DNAH6 DNAH7 DNAI1 DNAI3 DNAI4 DNAI7 DNAJA1 DNAJA2
DNAJA2-DT DNAJA3 DNAJA4 DNAJA4-DT DNAJB1 DNAJB11 DNAJB12 DNAJB13 DNAJB14 DNAJB2 DNAJB4 DNAJB5 DNAJB5-DT DNAJB6 DNAJB9 DNAJC1 DNAJC10 DNAJC11 DNAJC12 DNAJC13 DNAJC14 DNAJC16 DNAJC17 DNAJC18 DNAJC19
DNAJC2 DNAJC21 DNAJC24 DNAJC25 DNAJC25-GNG10 DNAJC27 DNAJC27-AS1 DNAJC3 DNAJC3-DT DNAJC30 DNAJC4 DNAJC5 DNAJC6 DNAJC7 DNAJC8 DNAJC9 DNAJC9-AS1 DNAL1 DNAL4 DNASE1 DNASE1L1 DNASE1L3 DNASE2 DNHD1 DNLZ
DNM1 DNM1L DNM2 DNM3 DNMBP DNMT1 DNMT3A DNMT3B DNPEP DNPEP-AS1 DNPH1 DNTTIP1 DNTTIP2 DOC2A DOCK11 DOCK2 DOCK4 DOCK5 DOCK6 DOCK7 DOCK7-DT DOCK8 DOCK9 DOHH DOK1
DOK3 DOK4 DOLK DOLPP1 DOP1A DOP1B DORIP1 DOT1L DOT1L-AS1 DPAGT1 DPCD DPEP3 DPF1 DPF2 DPF3 DPH1 DPH2 DPH3 DPH5 DPH5-DT DPH6 DPH6-DT DPH7 DPM2 DPM3
DPP3 DPP4 DPP6 DPP7 DPP8 DPP9 DPT DPY19L1 DPY19L2 DPY19L3 DPY19L3-DT DPY19L4 DPY30 DPYD DPYSL2 DPYSL3 DR1 DRAM1 DRAM2 DRAP1 DRC10 DRC12 DRC2 DRC3 DRC4
DRC7 DRC8 DRC9 DRG1 DRG2 DROSHA DSCAML1 DSCC1 DSE DSEL DSEL-AS1 DSG2-AS1 DSN1 DSP DSP-AS1 DST DSTN DTD1 DTD2 DTL DTNA DTNB DTWD1 DTWD2 DTX1
DTX3L DTX4 DTYMK DUS1L DUS2 DUS3L DUS4L DUSP1 DUSP10 DUSP11 DUSP12 DUSP13B DUSP14 DUSP16 DUSP18 DUSP19 DUSP2 DUSP22 DUSP23 DUSP26 DUSP28 DUSP3 DUSP4 DUSP5 DUSP6
DUSP7 DUSP8 DUSP9 DUT DUT-AS1 DUX4L18 DVL1 DVL2 DVL3 DXO DYDC2 DYNC1H1 DYNC1I2 DYNC1LI1 DYNC1LI2 DYNC1LI2-DT DYNC2H1 DYNC2I1 DYNC2I2 DYNC2LI1 DYNLL1 DYNLL2 DYNLL2-DT DYNLRB1 DYNLRB2
DYNLT1 DYNLT2 DYNLT2B DYNLT3 DYNLT4 DYRK1A DYRK1B DYRK2 DYRK3 DYRK3-AS1 DYRK4 DYSF DZANK1 DZIP1 DZIP3 E2F1 E2F2 E2F3 E2F5 E2F6 E2F7 E2F8 E4F1 EAF1 EAF2
EAPP EARS2 EBAG9 EBF1 EBF4 EBI3 EBLN3P EBNA1BP2 EBP EBPL ECD ECE1 ECE2 ECH1 ECHDC1 ECHDC2 ECI1 ECI2 ECI2-DT ECPAS ECSIT ECT2 EDA EDC3 EDC4
EDEM1 EDEM2 EDEM3 EDF1 EDN1 EDRF1 EDRF1-DT EEA1 EED EEF1A1 EEF1A1P23 EEF1A2 EEF1AKMT1 EEF1AKMT2 EEF1AKMT3 EEF1B2 EEF1D EEF1E1 EEF1G EEF2 EEF2K EEF2KMT EEFSEC EEIG1 EEIG2
EEPD1 EFCAB10 EFCAB11 EFCAB12 EFCAB13 EFCAB14 EFCAB6 EFCAB6-DT EFCAB7 EFEMP2 EFHB EFHC1 EFHD1 EFHD2 EFL1 EFNA1 EFNA3 EFNA4 EFNA4-EFNA3 EFNA5 EFNB1 EFNB2 EFNB3 EFTUD2 EGFLAM-AS5
EGFR EGLN2 EGLN3 EGOT EGR1 EGR2 EGR4 EHBP1 EHBP1L1 EHD1 EHD2 EHD4 EHHADH EHMT1 EHMT2 EI24 EID2B EIF1 EIF1AD EIF1AX EIF1B EIF2A EIF2AK1 EIF2AK2 EIF2AK3
EIF2AK3-DT EIF2AK4 EIF2B1 EIF2B2 EIF2B3 EIF2B4 EIF2B5 EIF2D EIF2S1 EIF2S2 EIF3A EIF3B EIF3D EIF3E EIF3F EIF3G EIF3H EIF3I EIF3J EIF3J-DT EIF3K EIF3L EIF3M EIF4A1 EIF4A2
EIF4A3 EIF4B EIF4E EIF4E2 EIF4EBP1 EIF4EBP2 EIF4EBP3 EIF4ENIF1 EIF4G1 EIF4G2 EIF4H EIF5 EIF5A EIF5A2 EIF5B EIF6 EIPR1 ELAC1 ELAC2 ELANE ELAPOR1 ELAPOR2 ELAVL1 ELAVL2 ELAVL4
ELF1 ELF2 ELF3 ELF4 ELK1 ELK4 ELL ELL2 ELL3 ELMO1 ELMO2 ELMOD2 ELMOD3 ELN ELOA ELOA-AS1 ELOB ELOC ELOF1 ELOVL1 ELOVL2 ELOVL2-AS1 ELOVL3 ELOVL5 ELOVL6
ELP1 ELP2 ELP3 ELP4 ELP5 ELP6 EMC1 EMC1-AS1 EMC10 EMC2 EMC3 EMC4 EMC6 EMC7 EMC8 EMC9 EMD EME1 EME2 EMG1 EMG1-1 EMILIN1 EML1 EML2 EML3
EML4 EML5 EML6 EMP2 EMP3 EMSY EMSY-DT EMX1 ENAH ENC1 ENDOD1 ENDOG ENDOV ENGASE ENHO ENKD1 ENKUR ENO1 ENO1-AS1 ENO2 ENO3 ENO4 ENOPH1 ENOSF1 ENOX1
ENOX2 ENPP1 ENPP2 ENPP3 ENPP4 ENPP5 ENSA ENSG00000004866 ENSG00000064489 ENSG00000100101 ENSG00000105793 ENSG00000105889 ENSG00000111671 ENSG00000111780 ENSG00000111850 ENSG00000112541 ENSG00000115239 ENSG00000116957 ENSG00000120341 ENSG00000120709 ENSG00000124224 ENSG00000124593 ENSG00000130703 ENSG00000132204 ENSG00000133961
ENSG00000137843 ENSG00000139323 ENSG00000140650 ENSG00000141858 ENSG00000141979 ENSG00000142539 ENSG00000144455 ENSG00000144785 ENSG00000145391 ENSG00000145979 ENSG00000148362 ENSG00000151327 ENSG00000152926 ENSG00000154874 ENSG00000156273 ENSG00000157306 ENSG00000158169 ENSG00000158747 ENSG00000159216 ENSG00000159239 ENSG00000162840 ENSG00000163156 ENSG00000164053 ENSG00000166272 ENSG00000166848
ENSG00000167774 ENSG00000167807 ENSG00000168852 ENSG00000169093 ENSG00000170919 ENSG00000171570 ENSG00000174840 ENSG00000176124 ENSG00000176222 ENSG00000176700 ENSG00000176912 ENSG00000176933 ENSG00000177337 ENSG00000177418 ENSG00000177822 ENSG00000178636 ENSG00000179038 ENSG00000179082 ENSG00000180071 ENSG00000180385 ENSG00000181135 ENSG00000181222 ENSG00000182057 ENSG00000182621 ENSG00000182912
ENSG00000183308 ENSG00000184068 ENSG00000184220 ENSG00000186184 ENSG00000186301 ENSG00000186448 ENSG00000186854 ENSG00000187172 ENSG00000188002 ENSG00000188185 ENSG00000188223 ENSG00000188365 ENSG00000196096 ENSG00000196295 ENSG00000196605 ENSG00000196741 ENSG00000196826 ENSG00000196951 ENSG00000197099 ENSG00000197182 ENSG00000197536 ENSG00000197912 ENSG00000197943 ENSG00000198106 ENSG00000198948
ENSG00000200084 ENSG00000200488 ENSG00000201628 ENSG00000202360 ENSG00000203321 ENSG00000203441 ENSG00000203497 ENSG00000203546 ENSG00000203706 ENSG00000203709 ENSG00000203761 ENSG00000203804 ENSG00000204055 ENSG00000204060 ENSG00000204685 ENSG00000204860 ENSG00000205018 ENSG00000205464 ENSG00000205534 ENSG00000205794 ENSG00000206145 ENSG00000206417 ENSG00000206549 ENSG00000206828 ENSG00000212127
ENSG00000212978 ENSG00000213160 ENSG00000213228 ENSG00000213297 ENSG00000213888 ENSG00000213904 ENSG00000213999 ENSG00000214265 ENSG00000214347 ENSG00000214439 ENSG00000214559 ENSG00000214646 ENSG00000214796 ENSG00000214826 ENSG00000214900 ENSG00000215067 ENSG00000215146 ENSG00000215154 ENSG00000215158 ENSG00000215237 ENSG00000215440 ENSG00000215447 ENSG00000215464 ENSG00000215878 ENSG00000216331
ENSG00000216519 ENSG00000216775 ENSG00000217801 ENSG00000218018 ENSG00000218226 ENSG00000218586 ENSG00000218902 ENSG00000219993 ENSG00000220378 ENSG00000220804 ENSG00000220831 ENSG00000223398 ENSG00000223473 ENSG00000223475 ENSG00000223478 ENSG00000223508 ENSG00000223546 ENSG00000223635 ENSG00000223653 ENSG00000223725 ENSG00000223734 ENSG00000223745 ENSG00000223768 ENSG00000223797 ENSG00000223799
ENSG00000224032 ENSG00000224043 ENSG00000224063 ENSG00000224086 ENSG00000224128 ENSG00000224157 ENSG00000224311 ENSG00000224321 ENSG00000224322 ENSG00000224358 ENSG00000224418 ENSG00000224441 ENSG00000224467 ENSG00000224505 ENSG00000224579 ENSG00000224616 ENSG00000224647 ENSG00000224786 ENSG00000224897 ENSG00000224916 ENSG00000224988 ENSG00000225053 ENSG00000225055 ENSG00000225138 ENSG00000225173
ENSG00000225205 ENSG00000225234 ENSG00000225446 ENSG00000225506 ENSG00000225511 ENSG00000225513 ENSG00000225521 ENSG00000225727 ENSG00000225760 ENSG00000225806 ENSG00000225880 ENSG00000225914 ENSG00000225938 ENSG00000225969 ENSG00000225975 ENSG00000225979 ENSG00000225981 ENSG00000226074 ENSG00000226200 ENSG00000226239 ENSG00000226386 ENSG00000226419 ENSG00000226441 ENSG00000226553 ENSG00000226803
ENSG00000226819 ENSG00000226853 ENSG00000226859 ENSG00000226864 ENSG00000226900 ENSG00000226912 ENSG00000226954 ENSG00000227014 ENSG00000227036 ENSG00000227110 ENSG00000227227 ENSG00000227397 ENSG00000227398 ENSG00000227438 ENSG00000227492 ENSG00000227540 ENSG00000227543 ENSG00000227634 ENSG00000227671 ENSG00000227702 ENSG00000227710 ENSG00000227775 ENSG00000227790 ENSG00000227799 ENSG00000227813
ENSG00000227854 ENSG00000227910 ENSG00000227959 ENSG00000228043 ENSG00000228044 ENSG00000228141 ENSG00000228175 ENSG00000228201 ENSG00000228265 ENSG00000228274 ENSG00000228288 ENSG00000228293 ENSG00000228323 ENSG00000228327 ENSG00000228350 ENSG00000228393 ENSG00000228404 ENSG00000228432 ENSG00000228481 ENSG00000228485 ENSG00000228624 ENSG00000228709 ENSG00000228737 ENSG00000228750 ENSG00000228782
ENSG00000228791 ENSG00000228801 ENSG00000228839 ENSG00000228903 ENSG00000228917 ENSG00000228918 ENSG00000228933 ENSG00000229097 ENSG00000229204 ENSG00000229276 ENSG00000229291 ENSG00000229388 ENSG00000229498 ENSG00000229539 ENSG00000229582 ENSG00000229666 ENSG00000229766 ENSG00000229862 ENSG00000229921 ENSG00000229931 ENSG00000229947 ENSG00000229970 ENSG00000229989 ENSG00000230084 ENSG00000230124
ENSG00000230185 ENSG00000230201 ENSG00000230216 ENSG00000230227 ENSG00000230310 ENSG00000230337 ENSG00000230400 ENSG00000230438 ENSG00000230530 ENSG00000230641 ENSG00000230658 ENSG00000230914 ENSG00000230955 ENSG00000230992 ENSG00000231099 ENSG00000231154 ENSG00000231170 ENSG00000231188 ENSG00000231207 ENSG00000231294 ENSG00000231304 ENSG00000231424 ENSG00000231544 ENSG00000231547 ENSG00000231566
ENSG00000231584 ENSG00000231703 ENSG00000231711 ENSG00000231747 ENSG00000231770 ENSG00000231799 ENSG00000231840 ENSG00000231856 ENSG00000231881 ENSG00000231916 ENSG00000231933 ENSG00000231991 ENSG00000232022 ENSG00000232098 ENSG00000232104 ENSG00000232202 ENSG00000232220 ENSG00000232298 ENSG00000232352 ENSG00000232412 ENSG00000232445 ENSG00000232504 ENSG00000232518 ENSG00000232879 ENSG00000232909
ENSG00000232912 ENSG00000233033 ENSG00000233058 ENSG00000233203 ENSG00000233246 ENSG00000233396 ENSG00000233437 ENSG00000233483 ENSG00000233509 ENSG00000233529 ENSG00000233547 ENSG00000233626 ENSG00000233695 ENSG00000233797 ENSG00000233806 ENSG00000233825 ENSG00000233836 ENSG00000233860 ENSG00000233871 ENSG00000233937 ENSG00000233975 ENSG00000234076 ENSG00000234174 ENSG00000234233 ENSG00000234261
ENSG00000234323 ENSG00000234350 ENSG00000234476 ENSG00000234494 ENSG00000234509 ENSG00000234663 ENSG00000234678 ENSG00000234690 ENSG00000234695 ENSG00000234784 ENSG00000234789 ENSG00000234800 ENSG00000234816 ENSG00000235013 ENSG00000235042 ENSG00000235058 ENSG00000235084 ENSG00000235159 ENSG00000235189 ENSG00000235214 ENSG00000235354 ENSG00000235497 ENSG00000235501 ENSG00000235790 ENSG00000235944
ENSG00000236008 ENSG00000236021 ENSG00000236062 ENSG00000236153 ENSG00000236164 ENSG00000236200 ENSG00000236269 ENSG00000236274 ENSG00000236318 ENSG00000236333 ENSG00000236352 ENSG00000236514 ENSG00000236519 ENSG00000236591 ENSG00000236617 ENSG00000236677 ENSG00000236710 ENSG00000236751 ENSG00000236816 ENSG00000236869 ENSG00000237021 ENSG00000237054 ENSG00000237193 ENSG00000237276 ENSG00000237298
ENSG00000237301 ENSG00000237352 ENSG00000237436 ENSG00000237494 ENSG00000237609 ENSG00000237753 ENSG00000237786 ENSG00000237797 ENSG00000237854 ENSG00000237864 ENSG00000237879 ENSG00000237945 ENSG00000237955 ENSG00000237980 ENSG00000238045 ENSG00000238058 ENSG00000238123 ENSG00000238132 ENSG00000238166 ENSG00000238266 ENSG00000238279 ENSG00000238287 ENSG00000238290 ENSG00000238755 ENSG00000239332
ENSG00000239523 ENSG00000239539 ENSG00000239569 ENSG00000239828 ENSG00000239899 ENSG00000239944 ENSG00000239969 ENSG00000239985 ENSG00000240050 ENSG00000240063 ENSG00000240429 ENSG00000240477 ENSG00000240790 ENSG00000240875 ENSG00000241146 ENSG00000241353 ENSG00000241990 ENSG00000242073 ENSG00000242337 ENSG00000242444 ENSG00000242735 ENSG00000242759 ENSG00000243193 ENSG00000243225 ENSG00000243479
ENSG00000244036 ENSG00000244239 ENSG00000244300 ENSG00000244513 ENSG00000244560 ENSG00000244573 ENSG00000244619 ENSG00000244627 ENSG00000244879 ENSG00000245059 ENSG00000245281 ENSG00000245322 ENSG00000245330 ENSG00000245526 ENSG00000245552 ENSG00000245694 ENSG00000245750 ENSG00000245768 ENSG00000245904 ENSG00000245910 ENSG00000245958 ENSG00000246250 ENSG00000246263 ENSG00000246323 ENSG00000246334
ENSG00000246560 ENSG00000246889 ENSG00000246982 ENSG00000247199 ENSG00000247324 ENSG00000247699 ENSG00000247735 ENSG00000247844 ENSG00000248092 ENSG00000248101 ENSG00000248118 ENSG00000248235 ENSG00000248275 ENSG00000248278 ENSG00000248503 ENSG00000248569 ENSG00000248587 ENSG00000248740 ENSG00000248846 ENSG00000248861 ENSG00000248925 ENSG00000248993 ENSG00000248996 ENSG00000249112 ENSG00000249141
ENSG00000249216 ENSG00000249240 ENSG00000249249 ENSG00000249307 ENSG00000249352 ENSG00000249372 ENSG00000249421 ENSG00000249453 ENSG00000249494 ENSG00000249572 ENSG00000249599 ENSG00000249650 ENSG00000249669 ENSG00000249673 ENSG00000249738 ENSG00000249740 ENSG00000249846 ENSG00000249898 ENSG00000249967 ENSG00000250061 ENSG00000250159 ENSG00000250195 ENSG00000250222 ENSG00000250264 ENSG00000250299
ENSG00000250344 ENSG00000250362 ENSG00000250600 ENSG00000250622 ENSG00000250634 ENSG00000250644 ENSG00000250646 ENSG00000250654 ENSG00000250762 ENSG00000250770 ENSG00000250900 ENSG00000250938 ENSG00000250966 ENSG00000250979 ENSG00000251003 ENSG00000251131 ENSG00000251151 ENSG00000251161 ENSG00000251298 ENSG00000251317 ENSG00000251396 ENSG00000251445 ENSG00000251461 ENSG00000251508 ENSG00000251516
ENSG00000251535 ENSG00000251537 ENSG00000251550 ENSG00000251569 ENSG00000252139 ENSG00000252211 ENSG00000252850 ENSG00000253120 ENSG00000253133 ENSG00000253172 ENSG00000253227 ENSG00000253234 ENSG00000253269 ENSG00000253320 ENSG00000253330 ENSG00000253395 ENSG00000253445 ENSG00000253477 ENSG00000253535 ENSG00000253549 ENSG00000253552 ENSG00000253553 ENSG00000253582 ENSG00000253603 ENSG00000253618
ENSG00000253633 ENSG00000253669 ENSG00000253695 ENSG00000253720 ENSG00000253819 ENSG00000253852 ENSG00000253917 ENSG00000254027 ENSG00000254064 ENSG00000254192 ENSG00000254275 ENSG00000254333 ENSG00000254363 ENSG00000254427 ENSG00000254483 ENSG00000254553 ENSG00000254554 ENSG00000254610 ENSG00000254678 ENSG00000254692 ENSG00000254699 ENSG00000254732 ENSG00000254762 ENSG00000254791 ENSG00000254829
ENSG00000254842 ENSG00000254854 ENSG00000254860 ENSG00000254929 ENSG00000254979 ENSG00000255045 ENSG00000255050 ENSG00000255054 ENSG00000255073 ENSG00000255093 ENSG00000255104 ENSG00000255121 ENSG00000255136 ENSG00000255139 ENSG00000255144 ENSG00000255145 ENSG00000255198 ENSG00000255234 ENSG00000255236 ENSG00000255254 ENSG00000255267 ENSG00000255292 ENSG00000255330 ENSG00000255339 ENSG00000255432
ENSG00000255439 ENSG00000255507 ENSG00000255508 ENSG00000255513 ENSG00000255517 ENSG00000255518 ENSG00000255568 ENSG00000255663 ENSG00000255760 ENSG00000255790 ENSG00000255835 ENSG00000255872 ENSG00000255921 ENSG00000255966 ENSG00000255992 ENSG00000256007 ENSG00000256028 ENSG00000256030 ENSG00000256073 ENSG00000256083 ENSG00000256100 ENSG00000256128 ENSG00000256155 ENSG00000256164 ENSG00000256206
ENSG00000256377 ENSG00000256407 ENSG00000256500 ENSG00000256514 ENSG00000256566 ENSG00000256591 ENSG00000256594 ENSG00000256632 ENSG00000256646 ENSG00000256742 ENSG00000256825 ENSG00000256837 ENSG00000256861 ENSG00000256943 ENSG00000256950 ENSG00000256966 ENSG00000256982 ENSG00000257052 ENSG00000257135 ENSG00000257137 ENSG00000257155 ENSG00000257221 ENSG00000257252 ENSG00000257303 ENSG00000257327
ENSG00000257355 ENSG00000257379 ENSG00000257433 ENSG00000257488 ENSG00000257489 ENSG00000257512 ENSG00000257531 ENSG00000257649 ENSG00000257718 ENSG00000257767 ENSG00000257800 ENSG00000257808 ENSG00000257830 ENSG00000257839 ENSG00000257847 ENSG00000257921 ENSG00000257953 ENSG00000257954 ENSG00000258017 ENSG00000258038 ENSG00000258082 ENSG00000258086 ENSG00000258101 ENSG00000258179 ENSG00000258186
ENSG00000258256 ENSG00000258311 ENSG00000258325 ENSG00000258384 ENSG00000258404 ENSG00000258446 ENSG00000258457 ENSG00000258465 ENSG00000258503 ENSG00000258539 ENSG00000258568 ENSG00000258620 ENSG00000258633 ENSG00000258653 ENSG00000258655 ENSG00000258657 ENSG00000258665 ENSG00000258674 ENSG00000258677 ENSG00000258689 ENSG00000258691 ENSG00000258704 ENSG00000258711 ENSG00000258728 ENSG00000258748
ENSG00000258777 ENSG00000258790 ENSG00000258881 ENSG00000258924 ENSG00000258957 ENSG00000258982 ENSG00000259003 ENSG00000259053 ENSG00000259054 ENSG00000259060 ENSG00000259066 ENSG00000259080 ENSG00000259088 ENSG00000259098 ENSG00000259115 ENSG00000259132 ENSG00000259164 ENSG00000259171 ENSG00000259215 ENSG00000259241 ENSG00000259242 ENSG00000259251 ENSG00000259265 ENSG00000259316 ENSG00000259347
ENSG00000259349 ENSG00000259353 ENSG00000259354 ENSG00000259424 ENSG00000259467 ENSG00000259474 ENSG00000259475 ENSG00000259522 ENSG00000259532 ENSG00000259560 ENSG00000259564 ENSG00000259577 ENSG00000259595 ENSG00000259609 ENSG00000259621 ENSG00000259641 ENSG00000259685 ENSG00000259687 ENSG00000259712 ENSG00000259717 ENSG00000259738 ENSG00000259747 ENSG00000259784 ENSG00000259788 ENSG00000259799
ENSG00000259826 ENSG00000259843 ENSG00000259863 ENSG00000259867 ENSG00000259943 ENSG00000259953 ENSG00000259984 ENSG00000260000 ENSG00000260007 ENSG00000260018 ENSG00000260081 ENSG00000260093 ENSG00000260101 ENSG00000260159 ENSG00000260170 ENSG00000260186 ENSG00000260209 ENSG00000260213 ENSG00000260219 ENSG00000260233 ENSG00000260249 ENSG00000260274 ENSG00000260281 ENSG00000260285 ENSG00000260328
ENSG00000260338 ENSG00000260341 ENSG00000260342 ENSG00000260347 ENSG00000260352 ENSG00000260404 ENSG00000260430 ENSG00000260443 ENSG00000260475 ENSG00000260493 ENSG00000260498 ENSG00000260519 ENSG00000260526 ENSG00000260537 ENSG00000260565 ENSG00000260608 ENSG00000260650 ENSG00000260657 ENSG00000260669 ENSG00000260729 ENSG00000260735 ENSG00000260742 ENSG00000260774 ENSG00000260778 ENSG00000260806
ENSG00000260828 ENSG00000260874 ENSG00000260927 ENSG00000260992 ENSG00000261002 ENSG00000261029 ENSG00000261067 ENSG00000261071 ENSG00000261147 ENSG00000261202 ENSG00000261215 ENSG00000261220 ENSG00000261242 ENSG00000261348 ENSG00000261416 ENSG00000261420 ENSG00000261423 ENSG00000261427 ENSG00000261431 ENSG00000261459 ENSG00000261471 ENSG00000261485 ENSG00000261487 ENSG00000261514 ENSG00000261553
ENSG00000261575 ENSG00000261595 ENSG00000261606 ENSG00000261645 ENSG00000261717 ENSG00000261832 ENSG00000261884 ENSG00000261886 ENSG00000262099 ENSG00000262304 ENSG00000262434 ENSG00000262481 ENSG00000262587 ENSG00000262633 ENSG00000262660 ENSG00000262728 ENSG00000262810 ENSG00000262879 ENSG00000263020 ENSG00000263063 ENSG00000263212 ENSG00000263293 ENSG00000263370 ENSG00000263620 ENSG00000263809
ENSG00000263884 ENSG00000263934 ENSG00000264070 ENSG00000264174 ENSG00000264187 ENSG00000264300 ENSG00000264458 ENSG00000264488 ENSG00000264538 ENSG00000264545 ENSG00000264575 ENSG00000264668 ENSG00000264772 ENSG00000264920 ENSG00000265008 ENSG00000265028 ENSG00000265257 ENSG00000265342 ENSG00000265451 ENSG00000265690 ENSG00000265818 ENSG00000265888 ENSG00000266202 ENSG00000266304 ENSG00000266441
ENSG00000266824 ENSG00000266904 ENSG00000266929 ENSG00000266933 ENSG00000266950 ENSG00000266955 ENSG00000266959 ENSG00000266969 ENSG00000267001 ENSG00000267002 ENSG00000267022 ENSG00000267047 ENSG00000267059 ENSG00000267110 ENSG00000267120 ENSG00000267121 ENSG00000267140 ENSG00000267144 ENSG00000267146 ENSG00000267147 ENSG00000267174 ENSG00000267179 ENSG00000267188 ENSG00000267191 ENSG00000267228
ENSG00000267261 ENSG00000267265 ENSG00000267268 ENSG00000267278 ENSG00000267280 ENSG00000267282 ENSG00000267314 ENSG00000267321 ENSG00000267322 ENSG00000267332 ENSG00000267334 ENSG00000267335 ENSG00000267340 ENSG00000267360 ENSG00000267383 ENSG00000267385 ENSG00000267395 ENSG00000267416 ENSG00000267422 ENSG00000267432 ENSG00000267475 ENSG00000267477 ENSG00000267484 ENSG00000267532 ENSG00000267581
ENSG00000267598 ENSG00000267676 ENSG00000267699 ENSG00000267737 ENSG00000267740 ENSG00000267750 ENSG00000267751 ENSG00000267760 ENSG00000267764 ENSG00000267852 ENSG00000267858 ENSG00000267952 ENSG00000267986 ENSG00000268061 ENSG00000268107 ENSG00000268133 ENSG00000268163 ENSG00000268173 ENSG00000268186 ENSG00000268266 ENSG00000268364 ENSG00000268400 ENSG00000268564 ENSG00000268643 ENSG00000268744
ENSG00000268750 ENSG00000268784 ENSG00000268790 ENSG00000268804 ENSG00000268858 ENSG00000268870 ENSG00000268889 ENSG00000269014 ENSG00000269019 ENSG00000269026 ENSG00000269038 ENSG00000269054 ENSG00000269107 ENSG00000269110 ENSG00000269118 ENSG00000269139 ENSG00000269145 ENSG00000269243 ENSG00000269303 ENSG00000269307 ENSG00000269388 ENSG00000269403 ENSG00000269460 ENSG00000269473 ENSG00000269476
ENSG00000269514 ENSG00000269533 ENSG00000269590 ENSG00000269646 ENSG00000269755 ENSG00000269859 ENSG00000269921 ENSG00000269954 ENSG00000269961 ENSG00000269968 ENSG00000270024 ENSG00000270084 ENSG00000270136 ENSG00000270149 ENSG00000270177 ENSG00000270269 ENSG00000270299 ENSG00000270316 ENSG00000270330 ENSG00000270344 ENSG00000270419 ENSG00000270504 ENSG00000270562 ENSG00000270604 ENSG00000270607
ENSG00000270673 ENSG00000270705 ENSG00000270708 ENSG00000270761 ENSG00000270775 ENSG00000270876 ENSG00000270982 ENSG00000271002 ENSG00000271040 ENSG00000271099 ENSG00000271119 ENSG00000271335 ENSG00000271361 ENSG00000271380 ENSG00000271443 ENSG00000271474 ENSG00000271581 ENSG00000271680 ENSG00000271741 ENSG00000271784 ENSG00000271849 ENSG00000271853 ENSG00000271855 ENSG00000271888 ENSG00000271918
ENSG00000271938 ENSG00000271959 ENSG00000271991 ENSG00000272057 ENSG00000272081 ENSG00000272086 ENSG00000272104 ENSG00000272145 ENSG00000272146 ENSG00000272162 ENSG00000272172 ENSG00000272192 ENSG00000272205 ENSG00000272259 ENSG00000272269 ENSG00000272273 ENSG00000272282 ENSG00000272384 ENSG00000272410 ENSG00000272438 ENSG00000272459 ENSG00000272523 ENSG00000272524 ENSG00000272525 ENSG00000272556
ENSG00000272562 ENSG00000272617 ENSG00000272645 ENSG00000272647 ENSG00000272657 ENSG00000272662 ENSG00000272663 ENSG00000272677 ENSG00000272692 ENSG00000272693 ENSG00000272721 ENSG00000272734 ENSG00000272741 ENSG00000272752 ENSG00000272762 ENSG00000272772 ENSG00000272822 ENSG00000272853 ENSG00000272869 ENSG00000272888 ENSG00000272894 ENSG00000272896 ENSG00000272916 ENSG00000272921 ENSG00000272931
ENSG00000272933 ENSG00000272967 ENSG00000272969 ENSG00000272980 ENSG00000272994 ENSG00000273004 ENSG00000273015 ENSG00000273025 ENSG00000273047 ENSG00000273049 ENSG00000273062 ENSG00000273084 ENSG00000273106 ENSG00000273129 ENSG00000273154 ENSG00000273155 ENSG00000273171 ENSG00000273179 ENSG00000273189 ENSG00000273217 ENSG00000273249 ENSG00000273255 ENSG00000273269 ENSG00000273270 ENSG00000273272
ENSG00000273297 ENSG00000273299 ENSG00000273331 ENSG00000273340 ENSG00000273341 ENSG00000273345 ENSG00000273432 ENSG00000273571 ENSG00000273596 ENSG00000273654 ENSG00000273674 ENSG00000273712 ENSG00000273734 ENSG00000274086 ENSG00000274259 ENSG00000274269 ENSG00000274322 ENSG00000274430 ENSG00000274547 ENSG00000274605 ENSG00000274760 ENSG00000274798 ENSG00000274922 ENSG00000274934 ENSG00000275033
ENSG00000275038 ENSG00000275198 ENSG00000275294 ENSG00000275372 ENSG00000275406 ENSG00000275515 ENSG00000275559 ENSG00000275645 ENSG00000275646 ENSG00000275666 ENSG00000275674 ENSG00000275693 ENSG00000276087 ENSG00000276089 ENSG00000276100 ENSG00000276116 ENSG00000276141 ENSG00000276185 ENSG00000276302 ENSG00000276528 ENSG00000276718 ENSG00000276784 ENSG00000276805 ENSG00000276958 ENSG00000276991
